microRNA set: cellular response to interleukin-6
Species: Homo sapiens
Database: miEAA, miRPathDB GO Biological process mature

microRNAs (12):
hsa-miR-125a-5p, hsa-miR-125b-5p, hsa-miR-146a-5p, hsa-miR-155-5p, hsa-miR-203a-3p, hsa-miR-223-3p, hsa-miR-23a-3p, hsa-miR-26a-5p, hsa-miR-451a, hsa-miR-4720-3p, hsa-miR-4804-3p, hsa-miR-9-5p
